# 17a-Ethynylestradiol

Organism: Homo sapiens
Source: Harmonizome dataset HMDB Metabolites of Enzymes
Set type: metabolite
Association: protein-metabolite associations by manual literature curation
Measurement: association by literature curation

Genes (8):
- ABCB1 (ATP binding cassette subfamily B member 1)
- ABCB11 (ATP binding cassette subfamily B member 11)
- ABCC2 (ATP binding cassette subfamily C member 2)
- CYP2C8 (cytochrome P450 family 2 subfamily C member 8)
- CYP3A4 (cytochrome P450 family 3 subfamily A member 4)
- ESR1 (estrogen receptor 1)
- NR1I2 (nuclear receptor subfamily 1 group I member 2)
- SLC10A1 (solute carrier family 10 member 1)

Link: http://www.hmdb.ca/metabolites/HMDB01926
